2,4,6-tribromophenol CTD 00000150
Homo sapiens, Enrichr library DSigDB

Set type: genes related to a drug: targets, kinase assay hits, perturbation signatures and literature links
Resource: http://tanlab.ucdenver.edu/DSigDB/DSigDBv1.0/

Genes (13):
- PPARG (peroxisome proliferator activated receptor gamma)
- CYP17A1 (cytochrome P450 family 17 subfamily A member 1)
- CYP3A4 (cytochrome P450 family 3 subfamily A member 4)
- HSD3B2 (hydroxy-delta-5-steroid dehydrogenase, 3 beta- and steroid delta-isomerase 2)
- CYP19A1 (cytochrome P450 family 19 subfamily A member 1)
- CYP11B2 (cytochrome P450 family 11 subfamily B member 2)
- TTR (transthyretin)
- STAR (steroidogenic acute regulatory protein)
- CYP21A2 (cytochrome P450 family 21 subfamily A member 2)
- TFF1 (trefoil factor 1)
- CYP11A1 (cytochrome P450 family 11 subfamily A member 1)
- NFE2L2 (NFE2 like bZIP transcription factor 2)
- ESR1 (estrogen receptor 1)
